Organism: Homo sapiens
Source: Human Protein Atlas

Genes (487):
- CDH22: (cell type enhanced, 54.4 nCPM)
- COX6A2: (cell type enriched, 1525.5 nCPM)
- PRUNE2: (cell type enhanced, 580.6 nCPM)
- SSPN: (cell type enhanced, 296.4 nCPM)
- PGM1: (cell type enhanced, 225.7 nCPM)
- NNAT: (cell type enhanced, 163.2 nCPM)
- MAFA: (cell type enhanced, 12.2 nCPM)
- IGKV1D-8 (immunoglobulin kappa variable 1D-8): (cell type enhanced, 1.4 nCPM)
- RRM2B: (cell type enhanced, 186.3 nCPM)
- MYL1: (cell type enriched, 2818.5 nCPM)
- DMPK: (cell type enhanced, 115.6 nCPM)
- SIX1: (cell type enhanced, 84.3 nCPM)
- SVIL (supervillin): (cell type enhanced, 1389.5 nCPM)
- ADARB1: (cell type enhanced, 354.9 nCPM)
- TRIM55: (cell type enhanced, 134.6 nCPM)
- DNASE1L2: (cell type enhanced, 4.1 nCPM)
- CNST: (cell type enhanced, 365.7 nCPM)
- GOLGA7B: (cell type enhanced, 25.8 nCPM)
- FAM240B: (group enriched, 6.8 nCPM)
- SLC7A8: (cell type enhanced, 137.3 nCPM)
- RIN1: (cell type enhanced, 23.1 nCPM)
- SRPK3 (SRSF protein kinase 3): (cell type enhanced, 95.2 nCPM)
- FADS1: (cell type enhanced, 288.2 nCPM)
- PDK4: (cell type enhanced, 3567.7 nCPM)
- ANTXR1: (cell type enhanced, 538.4 nCPM)
- COL23A1: (cell type enhanced, 137.3 nCPM)
- AKT1S1: (cell type enhanced, 2.7 nCPM)
- SLC2A4: (cell type enhanced, 1.4 nCPM)
- ZNF530: (cell type enhanced, 19.0 nCPM)
- MYBPC2: (group enriched, 112.8 nCPM)
- CFAP61: (cell type enhanced, 477.2 nCPM)
- COMMD3-BMI1: (cell type enhanced, 1.4 nCPM)
- FASTKD5: (group enriched, 4.1 nCPM)
- ARG2: (cell type enhanced, 284.2 nCPM)
- GBP7: (cell type enhanced, 2.7 nCPM)
- SLN: (group enriched, 348.1 nCPM)
- CAVIN4: (group enriched, 488.1 nCPM)
- TEAD4: (cell type enhanced, 61.2 nCPM)
- PPP1R3A (protein phosphatase 1 regulatory subunit 3A): (group enriched, 157.7 nCPM)
- KIAA1217: (cell type enhanced, 4225.7 nCPM)
- TBX15: (cell type enhanced, 115.6 nCPM)
- ENSG00000286235: (cell type enhanced, 2.7 nCPM)
- IP6K3: (group enriched, 80.2 nCPM)
- RNF228: (cell type enhanced, 5.4 nCPM)
- CALML6: (cell type enriched, 29.9 nCPM)
- FGGY: (cell type enhanced, 806.3 nCPM)
- ADCY2: (cell type enhanced, 1429.0 nCPM)
- MYBPC1: (group enriched, 5551.4 nCPM)
- CASQ2 (calsequestrin 2): (cell type enhanced, 779.1 nCPM)
- QRFPR: (cell type enhanced, 12.2 nCPM)
- TRIM63: (cell type enriched, 630.9 nCPM)
- ADAMTS20: (group enriched, 27.2 nCPM)
- MLIP: (group enriched, 4190.4 nCPM)
- OSTN: (cell type enhanced, 10.9 nCPM)
- ABCD1: (cell type enhanced, 42.1 nCPM)
- CD109: (cell type enhanced, 140.0 nCPM)
- NDST4: (group enriched, 114.2 nCPM)
- HACD1 (3-hydroxyacyl-CoA dehydratase 1): (cell type enhanced, 95.2 nCPM)
- PDE4DIP: (cell type enhanced, 594.2 nCPM)
- ADPRHL1: (group enriched, 403.8 nCPM)
- GPR151: (cell type enhanced, 1.4 nCPM)
- AKAP6: (cell type enhanced, 959.9 nCPM)
- UTP11: (cell type enhanced, 235.2 nCPM)
- GJD4: (cell type enhanced, 1.4 nCPM)
- CACNA1I: (cell type enhanced, 8.2 nCPM)
- FIBIN: (cell type enhanced, 28.6 nCPM)
- NCAM1: (cell type enhanced, 749.2 nCPM)
- RPP14: (cell type enhanced, 10.9 nCPM)
- LAMA2: (cell type enhanced, 2915.0 nCPM)
- ENSG00000251569: (cell type enhanced, 9.5 nCPM)
- CBLB: (cell type enhanced, 1195.1 nCPM)
- CDIN1: (cell type enhanced, 422.8 nCPM)
- ACHE: (cell type enhanced, 35.4 nCPM)
- EEF1A2: (cell type enhanced, 613.2 nCPM)
- SGCB: (cell type enhanced, 159.1 nCPM)
- MINDY4B: (cell type enhanced, 1.4 nCPM)
- YBX3: (cell type enhanced, 4539.8 nCPM)
- LRRC66: (cell type enhanced, 23.1 nCPM)
- EPHB1: (cell type enhanced, 247.5 nCPM)
- PRKAG3 (protein kinase AMP-activated non-catalytic subunit gamma 3): (group enriched, 29.9 nCPM)
- AGL: (cell type enhanced, 654.0 nCPM)
- DUSP13B: (cell type enhanced, 35.4 nCPM)
- CSPG4: (cell type enhanced, 78.9 nCPM)
- AGBL1: (cell type enhanced, 969.4 nCPM)
- TP73: (cell type enhanced, 23.1 nCPM)
- SLC8A3: (cell type enhanced, 148.2 nCPM)
- CHRNA1: (group enriched, 55.7 nCPM)
- ARPP21: (cell type enhanced, 318.2 nCPM)
- ZNF70: (cell type enhanced, 15.0 nCPM)
- ASB16: (cell type enhanced, 19.0 nCPM)
- OLFML2A: (cell type enhanced, 54.4 nCPM)
- CLN6: (cell type enhanced, 8.2 nCPM)
- TRIM72: (group enriched, 263.8 nCPM)
- TPRX1: (cell type enhanced, 2.7 nCPM)
- DUSP26: (cell type enhanced, 74.8 nCPM)
- ITGAD: (cell type enhanced, 12.2 nCPM)
- CYSLTR1: (cell type enhanced, 34.0 nCPM)
- SORT1: (cell type enhanced, 407.9 nCPM)
- KCNA7: (cell type enhanced, 6.8 nCPM)
- ASB8: (cell type enhanced, 460.9 nCPM)
- TPM1: (cell type enhanced, 2042.2 nCPM)
- FLNC: (group enriched, 165.9 nCPM)
- TNNC2: (cell type enriched, 2523.5 nCPM)
- MATR3: (cell type enhanced, 6.8 nCPM)
- CCDC8: (cell type enhanced, 40.8 nCPM)
- C4orf54 (chromosome 4 open reading frame 54): (cell type enhanced, 17.7 nCPM)
- SACS: (cell type enhanced, 270.6 nCPM)
- ABRA (actin binding Rho activating protein): (group enriched, 134.6 nCPM)
- SLC29A2: (cell type enhanced, 129.2 nCPM)
- FHL1: (cell type enhanced, 909.6 nCPM)
- SMAD9 (SMAD family member 9): (cell type enhanced, 270.6 nCPM)
- ACTN2: (group enriched, 1051.0 nCPM)
- SAA2-SAA4: (cell type enhanced, 176.8 nCPM)
- GPD1L: (cell type enhanced, 176.8 nCPM)
- GDNF: (cell type enhanced, 43.5 nCPM)
- CRYAB: (cell type enhanced, 3390.9 nCPM)
- ATP2A1: (group enriched, 898.7 nCPM)
- CHRNA10 (cholinergic receptor nicotinic alpha 10 subunit): (cell type enhanced, 4.1 nCPM)
- ASB11: (cell type enhanced, 12.2 nCPM)
- EDA2R: (cell type enhanced, 32.6 nCPM)
- IGSF1: (cell type enhanced, 24.5 nCPM)
- TAS1R1 (taste 1 receptor member 1): (cell type enhanced, 9.5 nCPM)
- TBC1D4: (cell type enhanced, 509.9 nCPM)
- SLC25A4: (cell type enhanced, 1306.6 nCPM)
- FCRLB: (cell type enhanced, 10.9 nCPM)
- MAP3K20: (cell type enhanced, 683.9 nCPM)
- ASF1B: (cell type enhanced, 1.4 nCPM)
- ADSS1: (cell type enhanced, 205.3 nCPM)
- C19orf47: (cell type enhanced, 116.9 nCPM)
- CAMK2A: (cell type enhanced, 65.3 nCPM)
- FHL3: (cell type enhanced, 174.0 nCPM)
- FBXO32: (cell type enhanced, 1537.7 nCPM)
- TRIM32: (cell type enhanced, 35.4 nCPM)
- UCP3: (group enriched, 58.5 nCPM)
- FKBP5 (FKBP prolyl isomerase 5): (cell type enhanced, 3630.2 nCPM)
- CDH13: (cell type enhanced, 1325.6 nCPM)
- ADGRA3: (cell type enhanced, 378.0 nCPM)
- SMG1: (cell type enhanced, 610.5 nCPM)
- SEMA6C: (cell type enhanced, 51.7 nCPM)
- TXLNB: (group enriched, 131.9 nCPM)
- AC007325.2: (cell type enhanced, 9.5 nCPM)
- SLX9: (cell type enhanced, 144.1 nCPM)
- ANKRD1: (group enriched, 659.4 nCPM)
- MPV17L: (cell type enhanced, 2.7 nCPM)
- ATP1A2: (cell type enhanced, 701.6 nCPM)
- FOXD3 (forkhead box D3): (cell type enhanced, 17.7 nCPM)
- FAM184B (family with sequence similarity 184 member B): (cell type enhanced, 88.4 nCPM)
- FREM2: (cell type enhanced, 84.3 nCPM)
- LOXL4: (cell type enhanced, 59.8 nCPM)
- KCNQ5: (cell type enhanced, 742.4 nCPM)
- PHLDA3: (cell type enhanced, 110.1 nCPM)
- CASQ1 (calsequestrin 1): (group enriched, 47.6 nCPM)
- ENSG00000286143: (cell type enhanced, 1.4 nCPM)
- LZTS1: (cell type enhanced, 27.2 nCPM)
- ARHGAP36: (group enriched, 68.0 nCPM)
- S100A1: (cell type enhanced, 186.3 nCPM)
- LMCD1: (cell type enhanced, 522.1 nCPM)
- ELN: (cell type enhanced, 579.2 nCPM)
- STYXL2: (cell type enhanced, 175.4 nCPM)
- SHE: (cell type enhanced, 36.7 nCPM)
- CHRND: (group enriched, 21.8 nCPM)
- HOXC9: (cell type enhanced, 5.4 nCPM)
- ASB5: (cell type enhanced, 376.6 nCPM)
- KLHL41: (cell type enriched, 492.2 nCPM)
- MKNK2 (MAPK interacting serine/threonine kinase 2): (cell type enhanced, 282.8 nCPM)
- BIN1: (cell type enhanced, 988.4 nCPM)
- PYDC1: (cell type enhanced, 2.7 nCPM)
- ABCC5: (cell type enhanced, 511.2 nCPM)
- SBK3: (cell type enhanced, 1.4 nCPM)
- RARB: (cell type enhanced, 224.3 nCPM)
- SOX6: (cell type enhanced, 1040.1 nCPM)
- PNMT: (cell type enhanced, 80.2 nCPM)
- NHLH2: (cell type enhanced, 19.0 nCPM)
- ENO3: (cell type enhanced, 444.6 nCPM)
- HOXA7: (cell type enhanced, 27.2 nCPM)
- TNNC1: (cell type enriched, 2553.4 nCPM)
- SNX7: (cell type enhanced, 194.4 nCPM)
- FOXO1: (cell type enhanced, 921.8 nCPM)
- MYOG: (group enriched, 53.0 nCPM)
- KLHL29: (cell type enhanced, 383.4 nCPM)
- HOXC8: (cell type enhanced, 1.4 nCPM)
- AC009403.2: (cell type enhanced, 8.2 nCPM)
- ITGA10: (cell type enriched, 444.6 nCPM)
- IL21R: (cell type enhanced, 65.3 nCPM)
- ATOH8: (cell type enhanced, 47.6 nCPM)
- CASTOR2: (cell type enhanced, 106.1 nCPM)
- PRRX1: (cell type enhanced, 269.2 nCPM)
- DNAH11: (group enriched, 688.0 nCPM)
- NUDT13: (cell type enhanced, 43.5 nCPM)
- PROB1: (cell type enhanced, 27.2 nCPM)
- ANKFY1: (cell type enhanced, 237.9 nCPM)
- MYH1: (group enriched, 186.3 nCPM)
- DKK2: (cell type enhanced, 65.3 nCPM)
- PKNOX2: (cell type enhanced, 225.7 nCPM)
- PRKAA2: (cell type enhanced, 243.4 nCPM)
- PCDHGA1: (cell type enhanced, 6.8 nCPM)
- ZBTB47: (cell type enhanced, 31.3 nCPM)
- CD99L2: (cell type enhanced, 126.4 nCPM)
- XPR1: (cell type enhanced, 550.6 nCPM)
- ADGRD1: (cell type enhanced, 116.9 nCPM)
- PM20D2: (cell type enhanced, 240.7 nCPM)
- KLHDC7B: (cell type enhanced, 2.7 nCPM)
- HSPB6: (cell type enhanced, 311.4 nCPM)
- FAM50B: (cell type enhanced, 1.4 nCPM)
- FILIP1: (cell type enhanced, 732.8 nCPM)
- PCDHB15 (protocadherin beta 15): (cell type enhanced, 8.2 nCPM)
- ZBTB16: (cell type enhanced, 2005.4 nCPM)
- DES: (group enriched, 2325.0 nCPM)
- RXRA: (cell type enhanced, 156.4 nCPM)
- MRLN: (cell type enhanced, 84.3 nCPM)
- CHRNG: (group enriched, 23.1 nCPM)
- JPH2: (cell type enhanced, 225.7 nCPM)
- H3C6: (cell type enhanced, 9.5 nCPM)
- ACADL: (cell type enhanced, 165.9 nCPM)
- SYNPO2: (cell type enhanced, 1514.6 nCPM)
- P4HA1: (cell type enhanced, 439.2 nCPM)
- LMOD2: (group enriched, 558.8 nCPM)
- CUX2: (group enriched, 720.6 nCPM)
- ITGBL1: (cell type enhanced, 335.8 nCPM)
- C1orf167: (cell type enhanced, 31.3 nCPM)
- TRAV17: (group enriched, 1.4 nCPM)
- SIX4: (cell type enhanced, 36.7 nCPM)
- MSTN: (cell type enhanced, 17.7 nCPM)
- COL28A1: (cell type enhanced, 284.2 nCPM)
- GALNT17: (cell type enhanced, 596.9 nCPM)
- KLF9: (cell type enhanced, 478.6 nCPM)
- NPR3 (natriuretic peptide receptor 3): (cell type enhanced, 51.7 nCPM)
- FAM13C: (cell type enhanced, 157.7 nCPM)
- SPPL2A: (cell type enhanced, 788.6 nCPM)
- ADPRH: (cell type enhanced, 19.0 nCPM)
- FOXD1: (cell type enhanced, 6.8 nCPM)
- SYNC: (cell type enhanced, 157.7 nCPM)
- SLC7A6: (cell type enhanced, 738.3 nCPM)
- TTN: (group enriched, 20489.6 nCPM)
- DOK7: (cell type enhanced, 23.1 nCPM)
- ANKRD23: (group enriched, 174.0 nCPM)
- IGFN1: (cell type enhanced, 295.0 nCPM)
- NDRG2: (cell type enhanced, 439.2 nCPM)
- SNTA1: (cell type enhanced, 59.8 nCPM)
- RGS21: (cell type enhanced, 4.1 nCPM)
- LIX1L: (cell type enhanced, 92.5 nCPM)
- NFE2L1: (cell type enhanced, 353.5 nCPM)
- KIAA0040: (cell type enhanced, 212.1 nCPM)
- BAG3: (cell type enhanced, 316.8 nCPM)
- MIOS: (cell type enhanced, 310.0 nCPM)
- SLC6A7: (cell type enhanced, 21.8 nCPM)
- ART3: (group enriched, 504.4 nCPM)
- MYBPH: (cell type enriched, 392.9 nCPM)
- NT5C1A: (cell type enhanced, 4.1 nCPM)
- TMOD1: (cell type enhanced, 170.0 nCPM)
- PLEKHG2: (cell type enhanced, 106.1 nCPM)
- ABLIM2 (actin binding LIM protein family member 2): (cell type enhanced, 1249.5 nCPM)
- LDLRAD3: (cell type enhanced, 300.5 nCPM)
- CACNG1: (group enriched, 118.3 nCPM)
- ACTA1: (cell type enhanced, 379.3 nCPM)
- LRRN3: (cell type enhanced, 69.3 nCPM)
- PCDHB12: (cell type enhanced, 6.8 nCPM)
- RAMP1: (cell type enhanced, 552.0 nCPM)
- PDLIM3: (cell type enhanced, 726.0 nCPM)
- ZNF106: (cell type enhanced, 390.2 nCPM)
- HOXA5: (cell type enhanced, 1.4 nCPM)
- ALPK3 (alpha kinase 3): (cell type enhanced, 184.9 nCPM)
- CORO6 (coronin 6): (cell type enhanced, 134.6 nCPM)
- DAPK2: (cell type enhanced, 833.5 nCPM)
- MYOM3: (group enriched, 172.7 nCPM)
- KLHL40: (cell type enriched, 130.5 nCPM)
- PCNT: (group enriched, 1000.7 nCPM)
- CA3: (group enriched, 908.2 nCPM)
- ENTHD1: (cell type enhanced, 27.2 nCPM)
- RRAD: (cell type enhanced, 584.6 nCPM)
- DMD: (cell type enhanced, 7067.3 nCPM)
- FST: (cell type enhanced, 54.4 nCPM)
- RNLS (renalase, FAD dependent amine oxidase): (cell type enhanced, 1052.3 nCPM)
- JPH1: (cell type enhanced, 191.7 nCPM)
- LRRC2: (cell type enhanced, 176.8 nCPM)
- CSRP3: (group enriched, 110.1 nCPM)
- PPM1L: (cell type enhanced, 1312.0 nCPM)
- CLTCL1: (cell type enhanced, 500.3 nCPM)
- C1orf198 (chromosome 1 open reading frame 198): (cell type enhanced, 110.1 nCPM)
- UNC45B: (group enriched, 34.0 nCPM)
- LGI4: (cell type enhanced, 96.5 nCPM)
- ZBED1: (cell type enriched, 2.7 nCPM)
- PIK3R1: (cell type enhanced, 775.0 nCPM)
- COL19A1: (cell type enhanced, 164.5 nCPM)
- ERRFI1: (cell type enhanced, 985.7 nCPM)
- AFAP1L1: (cell type enhanced, 65.3 nCPM)
- ANKRD2: (group enriched, 142.8 nCPM)
- C13orf42 (chromosome 13 open reading frame 42): (group enriched, 9.5 nCPM)
- CDH20: (cell type enhanced, 1651.9 nCPM)
- PPP1R27: (group enriched, 10.9 nCPM)
- ZSCAN26: (cell type enhanced, 1.4 nCPM)
- KLHL38: (group enriched, 21.8 nCPM)
- ASCL5: (cell type enhanced, 6.8 nCPM)
- TSPAN7: (cell type enhanced, 199.9 nCPM)
- FIS1: (cell type enhanced, 734.2 nCPM)
- ART1: (group enriched, 24.5 nCPM)
- TXNIP: (cell type enhanced, 2088.4 nCPM)
- FEM1A (fem-1 homolog A): (cell type enhanced, 130.5 nCPM)
- LOC122455342: (cell type enhanced, 31.3 nCPM)
- IL12RB2 (interleukin 12 receptor subunit beta 2): (cell type enhanced, 57.1 nCPM)
- SLC44A5: (cell type enhanced, 284.2 nCPM)
- MEF2C: (cell type enhanced, 727.4 nCPM)
- CMYA5 (cardiomyopathy associated 5): (group enriched, 2605.0 nCPM)
- ENSG00000250644: (cell type enhanced, 1.4 nCPM)
- SYNPO2L: (group enriched, 183.5 nCPM)
- OSBPL6: (cell type enhanced, 1097.2 nCPM)
- CTXN3 (cortexin 3): (cell type enhanced, 5.4 nCPM)
- STARD7: (cell type enhanced, 221.6 nCPM)
- MT2A: (cell type enhanced, 5487.4 nCPM)
- SMCO2: (cell type enhanced, 13.6 nCPM)
- STEAP3 (STEAP3 metalloreductase): (cell type enhanced, 44.9 nCPM)
- APOBEC2: (cell type enhanced, 159.1 nCPM)
- KLHL30: (group enriched, 23.1 nCPM)
- JAM3 (junctional adhesion molecule 3): (cell type enhanced, 168.6 nCPM)
- VGLL2: (group enriched, 21.8 nCPM)
- BBS10: (cell type enhanced, 25.8 nCPM)
- PLA1A: (cell type enhanced, 81.6 nCPM)
- TNNI2: (cell type enriched, 4847.1 nCPM)
- PACSIN3: (cell type enhanced, 110.1 nCPM)
- HADHB: (cell type enhanced, 499.0 nCPM)
- MYF6: (cell type enriched, 596.9 nCPM)
- BEST3: (cell type enhanced, 373.9 nCPM)
- AKR1B15: (cell type enhanced, 5.4 nCPM)
- DEPP1: (cell type enhanced, 312.7 nCPM)
- LMO2: (cell type enhanced, 236.6 nCPM)
- SOAT2 (sterol O-acyltransferase 2): (cell type enhanced, 2.7 nCPM)
- XIRP2: (cell type enhanced, 405.2 nCPM)
- RBFOX1: (cell type enhanced, 1877.6 nCPM)
- OTOP1: (cell type enhanced, 2.7 nCPM)
- AMOTL1: (cell type enhanced, 830.7 nCPM)
- FAM240C: (cell type enhanced, 6.8 nCPM)
- CFL2 (cofilin 2): (cell type enhanced, 274.6 nCPM)
- CDKN1A: (cell type enhanced, 533.0 nCPM)
- SKOR1: (cell type enhanced, 1.4 nCPM)
- NEFM: (cell type enhanced, 58.5 nCPM)
- NMRK2: (group enriched, 46.2 nCPM)
- SYNM: (cell type enhanced, 213.5 nCPM)
- PPP2R3B: (cell type enhanced, 32.6 nCPM)
- TIGD1: (group enriched, 35.4 nCPM)
- FOXP3: (cell type enhanced, 1.4 nCPM)
- HRC: (cell type enhanced, 142.8 nCPM)
- NUP62: (cell type enhanced, 1.4 nCPM)
- PAMR1: (cell type enhanced, 87.0 nCPM)
- COL21A1: (cell type enhanced, 247.5 nCPM)
- DAG1: (cell type enhanced, 186.3 nCPM)
- AMPD3: (cell type enhanced, 161.8 nCPM)
- CNTN3: (cell type enhanced, 257.0 nCPM)
- TP63: (cell type enhanced, 1309.3 nCPM)
- DDIT4L: (cell type enhanced, 96.5 nCPM)
- MAP4 (microtubule associated protein 4): (cell type enhanced, 964.0 nCPM)
- FZD8: (cell type enhanced, 43.5 nCPM)
- TRIM75: (cell type enhanced, 1.4 nCPM)
- HSPB8 (heat shock protein family B (small) member 8): (cell type enhanced, 511.2 nCPM)
- IGF2: (cell type enhanced, 304.6 nCPM)
- USP54: (cell type enhanced, 458.2 nCPM)
- HSPB7: (cell type enhanced, 581.9 nCPM)
- SGCG: (cell type enhanced, 477.2 nCPM)
- LYG1: (cell type enhanced, 19.0 nCPM)
- UCN2: (cell type enhanced, 1.4 nCPM)
- AMER1: (cell type enhanced, 10.9 nCPM)
- PLN: (cell type enhanced, 65.3 nCPM)
- PPFIA4: (cell type enhanced, 24.5 nCPM)
- KLF15: (cell type enhanced, 65.3 nCPM)
- STAC3: (group enriched, 303.2 nCPM)
- WFIKKN2: (cell type enhanced, 2.7 nCPM)
- ECHDC3: (cell type enhanced, 406.5 nCPM)
- TCAP: (cell type enriched, 2592.8 nCPM)
- PFKM: (cell type enhanced, 407.9 nCPM)
- KBTBD13: (cell type enhanced, 2.7 nCPM)
- ENSG00000280778: (cell type enhanced, 2.7 nCPM)
- CES4A: (cell type enhanced, 210.7 nCPM)
- SMYD1: (group enriched, 111.5 nCPM)
- OBSCN: (cell type enhanced, 484.0 nCPM)
- COX7A1: (cell type enhanced, 1017.0 nCPM)
- EHBP1L1: (cell type enhanced, 103.3 nCPM)
- MB: (group enriched, 1472.5 nCPM)
- PNMA8A: (cell type enhanced, 27.2 nCPM)
- PRR16: (cell type enhanced, 376.6 nCPM)
- STIM1: (cell type enhanced, 621.3 nCPM)
- SLITRK4: (cell type enhanced, 32.6 nCPM)
- SYT15B (synaptotagmin 15B): (cell type enhanced, 1.4 nCPM)
- SPTB (spectrin beta, erythrocytic): (cell type enhanced, 310.0 nCPM)
- TENM2: (cell type enhanced, 1352.8 nCPM)
- PKIA: (cell type enhanced, 157.7 nCPM)
- ADAM23: (cell type enhanced, 172.7 nCPM)
- MFGE8: (cell type enhanced, 270.6 nCPM)
- ST8SIA2 (ST8 alpha-N-acetyl-neuraminide alpha-2,8-sialyltransferase 2): (cell type enhanced, 4.1 nCPM)
- TMEM204: (cell type enhanced, 55.7 nCPM)
- FITM1: (cell type enhanced, 1.4 nCPM)
- TMEM182: (cell type enhanced, 80.2 nCPM)
- FZD4 (frizzled class receptor 4): (cell type enhanced, 58.5 nCPM)
- NRN1: (cell type enhanced, 84.3 nCPM)
- TNNT3: (cell type enriched, 4499.0 nCPM)
- HSF2 (heat shock transcription factor 2): (cell type enhanced, 133.2 nCPM)
- ENSG00000288695: (cell type enhanced, 1.4 nCPM)
- CECR2: (cell type enhanced, 299.1 nCPM)
- CLSTN2: (cell type enhanced, 349.4 nCPM)
- GBE1: (cell type enhanced, 1079.5 nCPM)
- HSPBAP1: (cell type enhanced, 110.1 nCPM)
- MBNL1: (cell type enhanced, 2413.3 nCPM)
- CCN5 (cellular communication network factor 5): (cell type enhanced, 58.5 nCPM)
- TENM3: (cell type enhanced, 776.3 nCPM)
- USP13: (cell type enhanced, 106.1 nCPM)
- TMEM52 (transmembrane protein 52): (cell type enhanced, 115.6 nCPM)
- PCDHB11: (cell type enhanced, 8.2 nCPM)
- CACNG6: (group enriched, 28.6 nCPM)
- COQ10A: (cell type enhanced, 112.8 nCPM)
- STRIT1: (group enriched, 318.2 nCPM)
- MYOZ1: (group enriched, 690.7 nCPM)
- SCN1B: (cell type enhanced, 99.3 nCPM)
- RAPSN: (cell type enhanced, 16.3 nCPM)
- EYA4: (cell type enhanced, 311.4 nCPM)
- MYL11: (cell type enriched, 3960.6 nCPM)
- GAMT: (group enriched, 652.6 nCPM)
- MAPK12 (mitogen-activated protein kinase 12): (cell type enhanced, 27.2 nCPM)
- GREM2: (cell type enhanced, 213.5 nCPM)
- LTK: (cell type enhanced, 8.2 nCPM)
- PKDCC: (cell type enhanced, 142.8 nCPM)
- TMEM276-ZFTRAF1: (cell type enhanced, 1.4 nCPM)
- LMOD3: (group enriched, 417.4 nCPM)
- CKM: (group enriched, 1948.3 nCPM)
- DHRS7C: (cell type enhanced, 4.1 nCPM)
- CCDC194: (cell type enhanced, 29.9 nCPM)
- MDM2: (cell type enhanced, 1042.8 nCPM)
- COPZ2: (cell type enhanced, 43.5 nCPM)
- MT1X: (cell type enhanced, 3033.3 nCPM)
- SAMD11: (cell type enhanced, 51.7 nCPM)
- TRDN: (group enriched, 3855.9 nCPM)
- KCNJ2: (cell type enhanced, 44.9 nCPM)
- TRIM38 (tripartite motif containing 38): (cell type enhanced, 190.3 nCPM)
- P2RX5: (cell type enhanced, 1.4 nCPM)
- PITX2: (cell type enhanced, 93.8 nCPM)
- MYO18B: (group enriched, 333.1 nCPM)
- UBAC1: (cell type enhanced, 407.9 nCPM)
- BTG2: (cell type enhanced, 1220.9 nCPM)
- RPTOR: (cell type enhanced, 345.3 nCPM)
- RETREG1: (cell type enhanced, 874.2 nCPM)
- LNPK: (cell type enhanced, 197.1 nCPM)
- CDC37L1: (cell type enhanced, 262.4 nCPM)
- KTI12: (cell type enriched, 1.4 nCPM)
- PINX1: (cell type enhanced, 15.0 nCPM)
- CILP: (cell type enhanced, 330.4 nCPM)
- POPDC2: (group enriched, 116.9 nCPM)
- TECTA: (cell type enhanced, 25.8 nCPM)
- SMTNL2: (cell type enhanced, 29.9 nCPM)
- NRAP: (group enriched, 425.6 nCPM)
- MYOD1: (group enriched, 10.9 nCPM)
- CKMT2: (cell type enhanced, 163.2 nCPM)
- CMBL: (cell type enhanced, 136.0 nCPM)
- XIRP1: (group enriched, 106.1 nCPM)
- JSRP1: (group enriched, 130.5 nCPM)
- ISL1: (cell type enhanced, 40.8 nCPM)
- SLC7A6OS: (cell type enhanced, 280.1 nCPM)
- PCARE: (cell type enhanced, 27.2 nCPM)
- MYH2: (group enriched, 1975.5 nCPM)
- MYH3: (group enriched, 131.9 nCPM)
- SMPX: (group enriched, 254.2 nCPM)
- ZFAND5: (cell type enhanced, 770.9 nCPM)
- NEXN: (cell type enhanced, 1332.4 nCPM)
- ACTC1: (group enriched, 552.0 nCPM)
- TIPE3: (cell type enhanced, 32.6 nCPM)
- ZFPM2 (zinc finger protein, FOG family member 2): (cell type enhanced, 1366.4 nCPM)
- TATDN2: (cell type enhanced, 4.1 nCPM)
- EGR1: (cell type enhanced, 1354.2 nCPM)
- CHRNB1: (cell type enhanced, 2.7 nCPM)
- CDH15: (group enriched, 85.7 nCPM)
- UTS2R: (cell type enhanced, 2.7 nCPM)
- MUSK: (cell type enhanced, 386.1 nCPM)
- HHATL: (cell type enhanced, 39.4 nCPM)
- TMEM38B: (cell type enhanced, 213.5 nCPM)
- EFCAB7: (cell type enhanced, 239.3 nCPM)
- MYH8: (group enriched, 53.0 nCPM)
- MYLK3: (cell type enhanced, 526.2 nCPM)
- WFIKKN1: (cell type enhanced, 13.6 nCPM)
- ME2: (cell type enhanced, 247.5 nCPM)
- CACNB1 (calcium voltage-gated channel auxiliary subunit beta 1): (cell type enhanced, 134.6 nCPM)
- CAV3: (cell type enhanced, 116.9 nCPM)
- RCAN2: (cell type enhanced, 558.8 nCPM)
- HSPB3 (heat shock protein family B (small) member 3): (cell type enriched, 195.8 nCPM)
- SGCD (sarcoglycan delta): (cell type enhanced, 776.3 nCPM)
- NEB: (group enriched, 7044.2 nCPM)
- PRKCQ: (cell type enhanced, 104.7 nCPM)
- ENTREP1: (cell type enhanced, 257.0 nCPM)
- CDC42EP3: (cell type enhanced, 315.4 nCPM)
- SESN1 (sestrin 1): (cell type enhanced, 568.3 nCPM)
- ANK1: (cell type enhanced, 198.5 nCPM)
- ITPRIPL2: (cell type enhanced, 1.4 nCPM)

Gene class: Elevated expression in Thymic myoid cells (cell type)
